Organism: Caenorhabditis elegans
Source: GTRD 18.06
Method: at least one ChIP-seq meta-cluster of the factor in the promoter, -1000 to +100 bp from the transcription start site

Bound genes (231):
21ur-10649, 21ur-11359, 21ur-13723, 21ur-138, 21ur-14318, 21ur-15409, 21ur-15588, 21ur-2298, 21ur-356, 21ur-5229, 21ur-5470, 21ur-5535, 21ur-8258, 21ur-9650, 2L52.2, akap-17A, B0334.12, B0350.73, B0350.t1, C03A3.8, C03A3.t1, C03B1.16, C04G6.12, C06A1.9, C06B8.t1,
C06B8.t2, C07H6.2, C08D8.3, C08D8.6, C16D9.11, C17G10.14, C18A3.12, C18A3.14, C27F2.9, C27H5.9, C27H6.5, C34C12.2, C46C2.12, C51F7.3, C51F7.4, C53B7.8, C53C7.t1, C53C7.t2, cct-8, cdc-48.1, cnk-1, col-63, cpf-2, cpg-1, cyc-2.1,
cyn-1, cyp-43A1, D1086.3, dnj-28, dnj-9, dpm-3, E03E2.2, E03E2.t3, eif-3.C, emb-1, F01D5.12, F01D5.14, F02H6.72, F02H6.t1, F15G9.8, F15G9.t1, F15G9.t2, F17A2.t1, F19H6.t1, F21A3.10, F21A3.t2, F27D9.9, F28D1.13, F31F7.5, F31F7.6,
F32A6.12, F32A6.t1, F32D8.13, F32E10.10, F35A5.10, F35A5.t1, F36H12.14, F36H12.65, F36H12.66, F38E11.14, F43A11.8, F47G4.9, F54E7.10, F54E7.11, F56F3.10, F56F3.11, F59C6.15, F59C6.18, F59C6.19, fbxb-58, gst-27, H41C03.3, his-65, hmg-6, hsp-60,
hsr-9, idpp-5, ifet-1, intk-1, K01G5.10, K07D4.2, K08B5.4, K08B5.t2, K08F11.7, K09C8.11, K09C8.t1, K10D2.5, K11H12.12, K11H12.13, K11H12.8, K12H4.5, larp-1, lig-4, lin-53, M02F4.t1, M02F4.t2, mir-4812, mog-4, mrck-1, msp-52,
mtcu-2, nas-10, nra-2, pdhk-2, piit-1, prp-19, R01H5.2, R01H5.t1, R04D3.t2, R04D3.t3, R06C1.4, rpl-15, rpl-18A, rpl-3, rpl-35, rpl-7A, rpr-1, rps-12, rps-19, rps-23, rps-3A, rsr-1, rte-3, sas-5, sec-61.G,
serp-1.1, set-21, ska-3, sls-2.1, sls-2.13, sls-2.19, smy-3, spig-18, srd-44, sre-23, sri-5, srx-89, stn-2, sup-7, supr-1, T02E1.9, T03F7.14, T03F7.8, T06C12.16, T07H6.t1, T08B6.64, T25E4.3, T25E4.t1, T26A8.6, T27A3.12,
T27A3.9, T28D6.10, T28D6.13, T28D6.15, tasp-1, twk-5, usp-4, W02H3.t1, W03C9.9, W04D2.14, W04D2.7, wip-1, wrt-3, wve-1, Y17G9B.5, Y22D7AL.10, Y23H5B.10, Y23H5B.7, Y24D9A.10, Y24D9A.11, Y24D9A.9, Y37A1B.334, Y37A1B.t1, Y38F2AR.17, Y39B6A.43,
Y39G10AR.24, Y39G10AR.26, Y43F4A.5, Y43F4A.6, Y43F4A.t2, Y43F8C.22, Y48G10A.6, Y53F4B.48, Y54G2A.45, Y54G2A.70, Y55F3AR.2, Y59E1B.5, Y59E1B.t2, Y67A10A.14, Y94H6A.t1, ZK1067.10, ZK1067.t1, ZK262.17, ZK262.t1, ZK265.10, ZK265.11, ZK484.10, ZK484.9, ZK563.8, ZK563.t1,
ZK643.9, ZK816.3, ZK816.8, ZK816.9, ZK994.7, ZK994.t2

Factor: him-1 (Structural maintenance of chromosomes protein 1)
